cyclin-dependent protein kinase activity (GO:0097472)
Caenorhabditis elegans, WormEnrichr library GO Molecular Function AutoRIF

Set type: genes linked to the term through PubMed papers that mention both

Genes (46):
bar-1, C25G6.3, cdk-1, cdk-2, cdk-4, cdk-5, cdk-8, cdt-1, cic-1, cki-1, cki-2, cul-2, cul-4, cyb-2.1, cyb-2.2, cyb-3, cyd-1, cye-1, daf-16, ddb-1, dpy-22, egl-9, F15E6.3, fzr-1, gld-1,
glr-1, ina-1, let-19, lig-4, lin-1, lin-10, lin-23, lin-35, mpk-1, oxi-1, par-6, pat-4, sax-3, sir-2.1, skpt-1, slt-1, spd-2, sur-2, unc-11, unc-52, unc-97
